Relations of Homo sapiens BBS9 in curated interaction databases, through Pathway Commons

BBS9 interacts with ABLIM3 (BioGRID) [PMID 33961781]; ARL6 (IntAct) [PMID 22139371]; BBS1 (IntAct/DIP/BioGRID) [PMID 17574030, 20080638, 22500027, 27173435, 28514442, 29039417 and 1 more]; BBS10 (IntAct/DIP) [PMID 20080638]; BBS12 (IntAct/DIP) [PMID 20080638]; BBS2 (IntAct/DIP/BioGRID) [PMID 17574030, 20080638, 22139371, 22500027, 27173435, 29039417]; BBS4 (IntAct/DIP/BioGRID) [PMID 17574030, 19081074, 20080638, 22139371, 22500027, 27173435 and 1 more]; BBS5 (IntAct/DIP/BioGRID) [PMID 17574030, 20080638, 22500027, 27173435, 28514442, 29039417 and 1 more]; BBS7 (IntAct/DIP/BioGRID) [PMID 17574030, 20080638, 22500027, 27173435, 28514442, 33961781]; C2CD3 (IntAct) [PMID 24997988]; CCT2 (DIP) [PMID 20080638]; CCT3 (DIP) [PMID 20080638]; CCT4 (DIP) [PMID 20080638]; CEP290 (IntAct) [PMID 25552655]; CLUAP1 (IntAct/BioGRID) [PMID 27173435]; IQCB1 (IntAct) [PMID 25552655]; L1TD1 (IntAct/BioGRID) [PMID 26496610]; LZTFL1 (IntAct/BioGRID) [PMID 22072986, 26186194, 27173435, 28514442, 33961781]; MKKS (DIP) [PMID 20080638]; NME3 (IntAct/BioGRID) [PMID 28514442, 33961781]; PCM1 (IntAct) [PMID 17574030]; POLR3H (BioGRID) [PMID 33961781]; PTBP3 (IntAct) [PMID 22575643]; SNX21 (IntAct/BioGRID) [PMID 28514442]; TCP1 (DIP) [PMID 20080638].
BBS9 interacts with THYN1 (IntAct/BioGRID) [PMID 30021884]; TRIM44 (IntAct/BioGRID) [PMID 28514442, 33961781]; TTC8 (IntAct/DIP/BioGRID) [PMID 17574030, 20080638, 22139371, 22500027, 27173435, 29039417]; TUBA1C (IntAct/BioGRID) [PMID 26496610]; VIRMA (BioGRID) [PMID 29507755].
BBS9 is in a complex with BBIP1 (IntAct/CORUM) [PMID 14681455, 17574030, 19081074, 19549489, 20080638, 22500027 and 2 more]; BBS1 (IntAct/CORUM) [PMID 14681455, 17574030, 19081074, 19549489, 20080638, 22500027 and 2 more]; BBS2 (IntAct/CORUM) [PMID 14681455, 17574030, 19081074, 19549489, 20080638, 22500027 and 2 more]; BBS4 (IntAct/CORUM) [PMID 14681455, 17574030, 19081074, 19549489, 20080638, 22500027 and 2 more]; BBS5 (IntAct/CORUM) [PMID 14681455, 17574030, 19081074, 19549489, 20080638, 22500027 and 2 more]; BBS7 (IntAct/CORUM) [PMID 14681455, 17574030, 19081074, 19549489, 20080638, 22500027 and 2 more]; TTC8 (IntAct/CORUM) [PMID 14681455, 17574030, 19081074, 19549489, 20080638, 22500027 and 2 more].